Gene set: DNA-templated transcription termination
Species: Homo sapiens
Database: Harmonizome dataset GO Biological Process Annotations 2025
Link: http://amigo.geneontology.org/amigo/term/GO:0006353
Set type: biological process
Association: gene-biological process associations from curated gene annotations
Measurement: association by literature curation

Genes (21):
- CAVIN1 (caveolae associated protein 1)
- MAZ (MYC associated zinc finger protein)
- MTERF1 (mitochondrial transcription termination factor 1)
- MTERF2 (mitochondrial transcription termination factor 2)
- PCF11 (PCF11 cleavage and polyadenylation factor subunit)
- POLR1H (RNA polymerase I subunit H)
- POLR2A (RNA polymerase II subunit A)
- PRMT5 (protein arginine methyltransferase 5)
- SCAF8 (SR-related CTD associated factor 8)
- SETX (senataxin)
- SMN1 (survival of motor neuron 1, telomeric)
- SSU72 (SSU72 homolog, RNA polymerase II CTD phosphatase)
- SSU72L1 (SSU72 like 1)
- SSU72L2 (SSU72 like 2)
- SSU72L3 (SSU72 like 3)
- SSU72L4 (SSU72 like 4)
- SSU72L5 (SSU72 like 5)
- SSU72L6 (SSU72 like 6)
- TTF1 (transcription termination factor 1)
- TTF2 (transcription termination factor 2)
- XRN2 (5'-3' exoribonuclease 2)
